Organism: Homo sapiens
Source: Harmonizome dataset TISSUES Text-mining Tissue Protein Expression Evidence Scores
Set type: tissue
Association: protein-tissue associations from automated text-mining of biomedical literature
Measurement: association by text-mining

Genes (196):
VSX2, OPTC, DNAH8, MFRP, NDUFA12, FBN1, MYOC, RCVRN, RLBP1, PAX6, GALK2, BEST2, CLCN3, TBK1, ADCY2, FBN2, RHO, AQP5, AQP1, VIP, MFAP2, B3GAT1, HSD11B1, PLEKHA7, EFNA3,
AQP4, ADCY10, CYP1B1, CA2, SEPTIN8, AQP3, WNT6, NLRP4, GPR18, MBNL2, FOXC1, AQP12A, C1QTNF5, GRK1, NES, KRT8, MIP, SCG2, AQP7, MS4A3, EDN1, PRELP, PRCD, GJA1, PTGER4,
PTGDS, OPTN, AQP11, CLNS1A, CRYAA, NRL, WNT9A, CA12, CRYBB1, CFTR, COL9A1, AQP10, MYL9, GNAZ, LRRC25, TGFB1, RNGTT, CA4, OCLN, WNT16, SAG, SLC16A8, CALM2, CALM3, CALM1,
SLC13A3, NPR3, PANX1, BMP7, TTR, SLC4A4, TJP1, APOD, ADRA2A, FCGRT, ATP11A, MINK1, NPPC, HADHA, TGFB2, VIM, NOTCH1, AQP6, OPLAH, NLN, NECTIN1, NID2, RDH5, RPE65, LTBP3,
WNT8B, HADHB, HSD17B10, GUCY2C, CPE, GJA8, HSD11B2, NPR1, LTBP2, CALCB, GJB6, SLCO2A1, ADRB2, EPHB3, TPM3, NPS, EPHA4, GTF3A, ACADVL, PTGS2, CLIC1, GNB3, GPR55, ATOH7, CBX5,
COCH, ENO2, GJB3, SYP, NOTO, SGK1, POU4F3, MBNL1, LTBP1, KCNMA1, EFNA2, AANAT, NID1, DECR1, ARHGEF7, SPSB1, CD63, SEPTIN4, SLC12A1, NECTIN2, NR3C1, WNT2B, MTO1, NR3C2, OSCAR,
CD53, P2RY2, GLB1, DPP7, TUB, ALB, GFAP, SPDEF, FGF2, IMPA1, GNA15, GNA11, AFDN, PRKG1, LOXL1, GALR1, CDH2, EDA, TIMP3, KRT7, MCHR1, OPRK1, CLDN1, TNF, EDNRA,
SMAD2, TIMP2, CLDN7, CD37, STX8, CXCL6, MMP3, HAS3, WNT7B, GNG8, AQP8, BMP2K, WNT3A, FABP7, MLANA, DACH1, IDS, TFPI2, NPPB, ARNT, NGB

Gene set: ciliary epithelium
